# NONMMUG040407

Organism: Mus musculus
Source: miEAA, NPInter mature

microRNAs (2):
mmu-miR-199a-5p, mmu-miR-199b-5p
